Organism: Homo sapiens
Source: Harmonizome dataset GO Biological Process Annotations 2015
Set type: biological process

Genes (8):
- VPS41 (VPS41 subunit of HOPS complex)
- STXBP1 (syntaxin binding protein 1)
- STXBP6 (syntaxin binding protein 6)
- ANKRD27 (ankyrin repeat domain 27)
- TRIM9 (tripartite motif containing 9)
- VPS18 (VPS18 core subunit of CORVET and HOPS complexes)
- CLTRN (collectrin, amino acid transport regulator)
- VPS16 (VPS16 core subunit of CORVET and HOPS complexes)

Gene list: regulation of snare complex assembly
Any process that modulates the frequency, rate or extent of assembly of the SNARE complex. The SNARE complex is a protein complex involved in membrane fusion; a stable ternary complex consisting of a four-helix bundle, usually formed from one R-SNARE and three Q-SNAREs with an ionic layer sandwiched between hydrophobic layers. (Gene Ontology, GO_0035542)
Link: http://amigo.geneontology.org/amigo/term/GO:0035542
